Organism: Mus musculus
Source: Mouse Genome Informatics, Mammalian Phenotype annotations of single-gene genotypes

Genes whose perturbation gives this phenotype (269):
- 4921509C19Rik: 4921509C19Rik<tm1.1(KOMP)Vlcg>/4921509C19Rik<tm1.1(KOMP)Vlcg>
- Abcb4: Abcb4<em1(IMPC)H>/Abcb4<em1(IMPC)H>
- Abcg8: Abcg8<tm1b(KOMP)Wtsi>/Abcg8<tm1b(KOMP)Wtsi>
- Actl6a: Actl6a<em1(IMPC)J>/Actl6a<+>
- Add1: Add1<tm1Llp>/Add1<tm1Llp> PMID:18723693
- Add2: Add2<tm1Feb>/Add2<tm1Feb> PMID:10845937
- Adgrf5: Adgrf5<tm1b(KOMP)Wtsi>/Adgrf5<tm1b(KOMP)Wtsi>
- Adgrl4: Adgrl4<em1(IMPC)Mbp>/Adgrl4<em1(IMPC)Mbp>
- Agfg2: Agfg2<em1(IMPC)J>/Agfg2<em1(IMPC)J>
- Agtr1a: Agtr1a<em1(IMPC)Rbrc>/Agtr1a<em1(IMPC)Rbrc>
- Ahsp: Ahsp<tm1.1Mjwe>/Ahsp<tm1.1Mjwe> PMID:15545996; Ahsp<tm1Mjwe>/Ahsp<tm1Mjwe> PMID:15545996
- Akap19: 1700019D03Rik<tm1.1(NCOM)Mfgc>/1700019D03Rik<tm1.1(NCOM)Mfgc>
- Anapc7: Anapc7<em1(IMPC)J>/Anapc7<em1(IMPC)J>
- Ank1: Ank1<MRI23420>/Ank1<+> PMID:22723917; Ank1<M1Btlr>/Ank1<+> PMID:23934996; Ank1<M1Btlr>/Ank1<M1Btlr> PMID:23934996
- Ankrd13c: Ankrd13c<em1(IMPC)Tcp>/Ankrd13c<em1(IMPC)Tcp>
- Ap2a1: Ap2a1<em1(IMPC)J>/Ap2a1<em1(IMPC)J>
- Ap2a2: Ap2a2<tm1b(EUCOMM)Wtsi>/Ap2a2<tm1b(EUCOMM)Wtsi>
- Ap4e1: Ap4e1<tm1a(KOMP)Wtsi>/Ap4e1<tm1a(KOMP)Wtsi>; Ap4e1<tm1b(KOMP)Wtsi>/Ap4e1<tm1b(KOMP)Wtsi>
- Arap1: Arap1<tm1b(EUCOMM)Wtsi>/Arap1<tm1b(EUCOMM)Wtsi>
- Arhgap30: Arhgap30<tm1a(EUCOMM)Wtsi>/Arhgap30<tm1a(EUCOMM)Wtsi>
- Arpc1b: Arpc1b<tm1a(EUCOMM)Wtsi>/Arpc1b<tm1a(EUCOMM)Wtsi>
- Asah1: Asah1<tm1.2Geno>/Asah1<tm1.2Geno> PMID:29908121
- Asxl1: Asxl1<tm1a(EUCOMM)Wtsi>/Asxl1<+>
- Atp11b: Atp11b<em1(IMPC)Tcp>/Atp11b<em1(IMPC)Tcp>
- Atp13a3: Atp13a3<em1(IMPC)J>/Atp13a3<em1(IMPC)J>
- Atp4a (ATPase, H+/K+ exchanging, gastric, alpha polypeptide): Atp4a<m1Btlr>/Atp4a<m1Btlr> PMID:21976678
- Atp6v1b2 (ATPase, H+ transporting, lysosomal V1 subunit B2): Atp6v1b2<tm1b(KOMP)Wtsi>/Atp6v1b2<+>
- Atp8b1: Atp8b1<em1(IMPC)Tcp>/Atp8b1<em1(IMPC)Tcp>
- Baz1a: Baz1a<tm1b(EUCOMM)Hmgu>/Baz1a<tm1b(EUCOMM)Hmgu>
- Bcl2l11: Bcl2l11<em1(IMPC)H>/Bcl2l11<em1(IMPC)H>
- Bcl2l15: Bcl2l15<tm1b(EUCOMM)Hmgu>/Bcl2l15<tm1b(EUCOMM)Hmgu>
- Bin2: Bin2<em1(IMPC)Wtsi>/Bin2<em1(IMPC)Wtsi>
- Blvra (biliverdin reductase A): Blvra<tm1.1Rsto>/Blvra<tm1.1Rsto> PMID:29195835
- Bola1 (bolA family member 1): Bola1<tm1.1(KOMP)Vlcg>/Bola1<tm1.1(KOMP)Vlcg>
- Btf3: Btf3<em1(IMPC)Tcp>/Btf3<+>
- C2cd5 (C2 calcium-dependent domain containing 5): C2cd5<em1(IMPC)Tcp>/C2cd5<em1(IMPC)Tcp>
- Cap2: Cap2<tm1b(EUCOMM)Wtsi>/Cap2<+>
- Ccdc57: Ccdc57<tm1a(EUCOMM)Wtsi>/Ccdc57<+>
- Cct3: Cct3<em1(IMPC)Tcp>/Cct3<+>
- Cdk2ap2: Cdk2ap2<em1(IMPC)J>/Cdk2ap2<em1(IMPC)J>
- Cep290: Cep290<em1(IMPC)Mbp>/Cep290<+>
- Cert1 (ceramide transporter 1): Cert1<tm1a(KOMP)Wtsi>/Cert1<+>
- Chic1: Chic1<em1(IMPC)Tcp>/Y
- Chp1: Chp1<em1(IMPC)Tcp>/Chp1<+>
- Clcnkb: Clcnkb<em1(IMPC)Mbp>/Clcnkb<em1(IMPC)Mbp>
- Clec10a: Clec10a<tm1Hed>/Clec10a<tm1Hed> PMID:12077344
- Clptm1: Clptm1<em1(IMPC)Tcp>/Clptm1<+>
- Cnppd1: Cnppd1<tm1.1(KOMP)Vlcg>/Cnppd1<tm1.1(KOMP)Vlcg>
- Cog6: Cog6<tm1a(EUCOMM)Wtsi>/Cog6<tm1a(EUCOMM)Wtsi>
- Col4a5: Col4a5<tm1b(EUCOMM)Wtsi>/Y
- Coro1c (coronin, actin binding protein 1C): Coro1c<tm1a(KOMP)Wtsi>/Coro1c<+>
- Cp (ceruloplasmin): Cp<tm1b(KOMP)Wtsi>/Cp<tm1b(KOMP)Wtsi>
- Cplx4: Cplx4<em1(IMPC)H>/Cplx4<em1(IMPC)H>
- Cpox: Cpox<Rgsc0129>/Cpox<+>
- Cpq: Cpq<em1(IMPC)Tcp>/Cpq<em1(IMPC)Tcp>
- Cript: Cript<tm1.1(KOMP)Vlcg>/Cript<+>
- Cttnbp2nl: Cttnbp2nl<em1(IMPC)J>/Cttnbp2nl<em1(IMPC)J>
- Cxcr2: Cxcr2<tm1a(EUCOMM)Wtsi>/Cxcr2<tm1a(EUCOMM)Wtsi>
- Ddx46 (DEAD box helicase 46): Ddx46<em1(IMPC)Tcp>/Ddx46<+>
- Dhfr: Dhfr<tm1b(EUCOMM)Wtsi>/Dhfr<+>
- Dmd: Dmd<em1(IMPC)Hmgu>/Dmd<em1(IMPC)Hmgu>
- Dnajc13: Dnajc13<em1(IMPC)J>/Dnajc13<+>
- Dnajc7: Dnajc7<tm1b(KOMP)Wtsi>/Dnajc7<tm1b(KOMP)Wtsi>
- Dnm2: Dnm2<tm1.1(KOMP)Vlcg>/Dnm2<+>; Dnm2<Rbc12>/Dnm2<+> PMID:28466468
- Dop1a: Dop1a<em1(IMPC)Tcp>/Dop1a<em1(IMPC)Tcp>
- Dtx3 (deltex 3, E3 ubiquitin ligase): Dtx3<em1(IMPC)J>/Dtx3<em1(IMPC)J>
- Ebna1bp2: Ebna1bp2<em1(IMPC)Tcp>/Ebna1bp2<+>
- Ecrg4: Ecrg4<tm1b(EUCOMM)Hmgu>/Ecrg4<tm1b(EUCOMM)Hmgu>
- Efcc1: Efcc1<em1(IMPC)Tcp>/Efcc1<em1(IMPC)Tcp>
- Ehf: Ehf<em1(IMPC)Kmpc>/Ehf<em1(IMPC)Kmpc>
- Eif2b3 (eukaryotic translation initiation factor 2B, subunit 3): Eif2b3<tm1b(EUCOMM)Hmgu>/Eif2b3<+>
- Elavl1 (ELAV like RNA binding protein 1): Elavl1<tm1b(EUCOMM)Hmgu>/Elavl1<+>
- Epb41: Epb41<tm1b(KOMP)Mbp>/Epb41<+>
- Eps15: Eps15<tm1a(KOMP)Wtsi>/Eps15<tm1a(KOMP)Wtsi>; Eps15<tm1a(KOMP)Wtsi>/Eps15<tm1a(KOMP)Wtsi> PMID:24652767
- Ercc3 (excision repair cross-complementing rodent repair deficiency, complementation group 3): Ercc3<tm1b(NCOM)Mfgc>/Ercc3<+>
- Erfe: Erfe<tm1Lex>/Erfe<tm1Lex> PMID:24880340
- Exd1: Exd1<tm1b(EUCOMM)Hmgu>/Exd1<tm1b(EUCOMM)Hmgu>
- Exoc6: Exoc6<hbd>/Exoc6<hbd> PMID:3960859; Exoc6<hbd>/Exoc6<hbd> PMID:4596202
- f: f/f
- Fam135a: Fam135a<em1(IMPC)Tcp>/Fam135a<em1(IMPC)Tcp>
- Fbxo10: Fbxo10<tm1b(KOMP)Wtsi>/Fbxo10<tm1b(KOMP)Wtsi>
- Fcer1g: Fcer1g<tm1b(KOMP)Wtsi>/Fcer1g<tm1b(KOMP)Wtsi>
- Fcho2: Fcho2<tm1b(EUCOMM)Hmgu>/Fcho2<+>
- Fech: Fech<m1Pas>/Fech<tm1.1(FECH*)Emi> PMID:28093505
- Ferry3: D6Wsu163e<tm1b(EUCOMM)Wtsi>/D6Wsu163e<tm1b(EUCOMM)Wtsi>
- Fnbp1 (formin binding protein 1): Fnbp1<em1(IMPC)J>/Fnbp1<em1(IMPC)J>
- Foxn2: Foxn2<em1(IMPC)Tcp>/Foxn2<em1(IMPC)Tcp>
- Fyttd1: Fyttd1<em1(IMPC)J>/Fyttd1<em1(IMPC)J>
- G6pdx: G6pdx<a-m1Neu>/Y PMID:14751857
- Gak: Gak<em1(IMPC)Ccpcz>/Gak<+>
- Ghrhr: Ghrhr<tm1.1(KOMP)Vlcg>/Ghrhr<tm1.1(KOMP)Vlcg>
- Gimap6: Gimap6<tm1b(KOMP)Wtsi>/Gimap6<tm1b(KOMP)Wtsi>
- Gnptg: Gnptg<em1(IMPC)Mbp>/Gnptg<em1(IMPC)Mbp>
- Gpatch4: Gpatch4<em1(IMPC)Ccpcz>/Gpatch4<em1(IMPC)Ccpcz>
- Gpi1: Gpi1<b-m1Neu>/Gpi1<b-m1Neu> PMID:8417789; Gpi1<b-m2Neu>/Gpi1<b-m2Neu> PMID:8417789
- Gpr146: Gpr146<em1(IMPC)H>/Gpr146<em1(IMPC)H>
- Gpr15: Gpr15<em1(IMPC)J>/Gpr15<em1(IMPC)J>
- Gsto1: Gsto1<em1(IMPC)J>/Gsto1<em1(IMPC)J>
- Gt(ROSA)26Sor: Gt(ROSA)26Sor<tm3.1(CAG-Il17a)Awai>/Gt(ROSA)26Sor<+> PMID:19075395
- Gtpbp4: Gtpbp4<em1(IMPC)Tcp>/Gtpbp4<+>
- Gulo: Gulo<tm1Mae>/Gulo<tm1Mae> PMID:10639167
- H4c16: H4c16<em1(IMPC)Mbp>/H4c16<em1(IMPC)Mbp>
- Hba: Hba<tm1Paz>/Hba<tm1Paz> PMID:7550311; Hba<tm1Ney>/Hba<tm1Ney> PMID:12920035; Hba<b2(th)>/Hba<+> PMID:879556; 6 more
- Hba-a1 (hemoglobin alpha, adult chain 1): Hba-a1<tm1Ywk>/Hba-a1<tm1Ywk> PMID:8781443
- Hbb: Hbb<d3th>/Hbb<d3th> PMID:6313205; Hbb<tm1Unc>/Hbb<tm1Unc> PMID:8475058; Hbb<tm1.1(HBG1,HBB*)Ryan>/Hbb<+> PMID:19098001
- Hbb-b1: Hbb-b1<tm1Shs>/Hbb-b1<tm1Shs> PMID:12127975; Hbb-b1<MommeD7>/Hbb-b1<+> PMID:23040355; Hbb-b1<Rbc13>/Hbb-b1<+> PMID:23040355
- Hbb-bh2: Hbb-bh2<tm1b(EUCOMM)Hmgu>/Hbb-bh2<tm1b(EUCOMM)Hmgu>
- Hbq1a: Hbq1a<tm1.1(KOMP)Vlcg>/Hbq1a<tm1.1(KOMP)Vlcg>
- Hdac1: Hdac1<tm1b(EUCOMM)Wtsi>/Hdac1<+>
- hem6: hem6/hem6
- Hemgn: Hemgn<tm1.1(KOMP)Vlcg>/Hemgn<tm1.1(KOMP)Vlcg>
- Heph: Heph<sla>/Heph<sla> PMID:5903585; Heph<sla>/Y PMID:5903585
- Hk1: Hk1<dea>/Hk1<dea> PMID:11783948
- Hmbox1: Hmbox1<em1(IMPC)Tcp>/Hmbox1<em1(IMPC)Tcp>
- Hook2 (hook microtubule tethering protein 2): Hook2<em1(IMPC)Tcp>/Hook2<em1(IMPC)Tcp>
- Idh2: Idh2<tm1b(EUCOMM)Hmgu>/Idh2<tm1b(EUCOMM)Hmgu>
- Il2ra: Il2ra<tm1b(EUCOMM)Wtsi>/Il2ra<tm1b(EUCOMM)Wtsi>
- Ints3: Ints3<em1(IMPC)J>/Ints3<+>
- Ints9: Ints9<tm1b(KOMP)Wtsi>/Ints9<+>
- Ireb2: Ireb2<tm1Roua>/Ireb2<tm1Roua> PMID:21907140; Ireb2<tm1.1Eal>/Ireb2<tm1.1Eal> PMID:24896637
- Itch: Itch<tm1b(EUCOMM)Hmgu>/Itch<tm1b(EUCOMM)Hmgu>
- Kat2b (K(lysine) acetyltransferase 2B): Kat2b<em1(IMPC)Wtsi>/Kat2b<em1(IMPC)Wtsi>
- Kbtbd8: Kbtbd8<em1(IMPC)Tcp>/Kbtbd8<em1(IMPC)Tcp>
- Kcne2: Kcne2<tm1a(EUCOMM)Wtsi>/Kcne2<tm1a(EUCOMM)Wtsi> PMID:25127743
- Kctd1 (potassium channel tetramerisation domain containing 1): Kctd1<em1(IMPC)J>/Kctd1<em1(IMPC)J>; Kctd1<Mhdahst014>/Kctd1<+> PMID:28818080
- Kctd3: Kctd3<em1(IMPC)Tcp>/Kctd3<+>
- Kit: Kit<M1Hmgu>/Kit<+> PMID:21553221
- Klf1: Klf1<Nan>/Klf1<+> PMID:19409822
- Klf14: Klf14<tm1.1(KOMP)Vlcg>/Klf14<tm1.1(KOMP)Vlcg>
- Lbr: Lbr<em1(IMPC)Tcp>/Lbr<em1(IMPC)Tcp>
- Lgmn: Lgmn<tm1Ihn>/Lgmn<tm1Ihn> PMID:19106291
- Lmbrd1 (LMBR1 domain containing 1): Lmbrd1<tm1b(EUCOMM)Hmgu>/Lmbrd1<+>
- Lpin2 (lipin 2): Lpin2<tm1b(KOMP)Wtsi>/Lpin2<tm1b(KOMP)Wtsi>
- Lrfn2: Lrfn2<tm1.1Jaru>/Lrfn2<tm1.1Jaru> PMID:33481887
- Lrfn5: Lrfn5<em1(IMPC)Tcp>/Lrfn5<em1(IMPC)Tcp>
- Lsm14b: Lsm14b<tm1b(KOMP)Mbp>/Lsm14b<tm1b(KOMP)Mbp>
- Mccc2: Mccc2<em1(IMPC)J>/Mccc2<+>
- Mcmbp: Mcmbp<em1(IMPC)J>/Mcmbp<+>
- Micu1: Micu1<tm1bNarl>/Micu1<+>
- Mir144: Mir144/Mir451a<tm1.1Mjwe>/Mir144/Mir451a<tm1.1Mjwe> PMID:20679398
- Mir451a: Mir144/Mir451a<tm1.1Mjwe>/Mir144/Mir451a<tm1.1Mjwe> PMID:20679398
- Mlx: Mlx<tm1.1(KOMP)Vlcg>/Mlx<tm1.1(KOMP)Vlcg>
- Mmp11: Mmp11<tm1b(EUCOMM)Hmgu>/Mmp11<tm1b(EUCOMM)Hmgu>
- Mon1b: Mon1b<em1(IMPC)J>/Mon1b<em1(IMPC)J>
- Mpv17: Mpv17<em1(IMPC)J>/Mpv17<em1(IMPC)J>
- Mtmr3: Mtmr3<tm1b(EUCOMM)Hmgu>/Mtmr3<tm1b(EUCOMM)Hmgu>
- Mvd005: Mvd005/Mvd005<+> PMID:21553221
- Mvd016: Mvd016/Mvd016<+> PMID:21553221
- Mvd017: Mvd017/Mvd017<+> PMID:21553221
- Mvd018: Mvd018/Mvd018<+> PMID:21553221
- Myl12b: Myl12b<tm1a(EUCOMM)Wtsi>/Myl12b<tm1a(EUCOMM)Wtsi>
- Necap2: Necap2<em1(IMPC)J>/Necap2<em1(IMPC)J>
- Nell1: Nell1<em1(IMPC)Mbp>/Nell1<em1(IMPC)Mbp>
- Nemp1: Nemp1<em1(IMPC)Mbp>/Nemp1<em1(IMPC)Mbp>
- Nkg7 (natural killer cell group 7 sequence): Nkg7<tm1.1(KOMP)Vlcg>/Nkg7<tm1.1(KOMP)Vlcg>
- Nsun2: Nsun2<tm1a(EUCOMM)Wtsi>/Nsun2<tm1a(EUCOMM)Wtsi> PMID:24652767
- Ntaq1: Ntaq1<tm1.1(KOMP)Vlcg>/Ntaq1<tm1.1(KOMP)Vlcg>
- Nufip2 (nuclear FMR1 interacting protein 2): Nufip2<em1(IMPC)J>/Nufip2<+>
- Oprl1: Oprl1<em1(IMPC)Mbp>/Oprl1<em1(IMPC)Mbp>
- Osbp: Osbp<em1(IMPC)Tcp>/Osbp<+>
- Otoa: Otoa<tm1.1(KOMP)Vlcg>/Otoa<tm1.1(KOMP)Vlcg>
- Pacsin2: Pacsin2<tm1b(EUCOMM)Hmgu>/Pacsin2<tm1b(EUCOMM)Hmgu>
- Pan3: Pan3<em1(IMPC)Tcp>/Pan3<+>
- Panx1 (pannexin 1): Panx1<tm1b(KOMP)Wtsi>/Panx1<tm1b(KOMP)Wtsi>
- Pcdhb10: Pcdhb10<em1(IMPC)Tcp>/Pcdhb10<em1(IMPC)Tcp>
- Pepd: Pepd<tm1a(KOMP)Wtsi>/Pepd<tm1a(KOMP)Wtsi>
- Picalm: Picalm<tm1Towa>/Picalm<tm1Towa> PMID:22363754
- Plbd2: Plbd2<em1(IMPC)J>/Plbd2<em1(IMPC)J>
- Pld3 (phospholipase D family member 3): Pld3<tm1e(EUCOMM)Wtsi>/Pld3<tm1e(EUCOMM)Wtsi>
- Plekha5: Plekha5<em1(IMPC)Tcp>/Plekha5<em1(IMPC)Tcp>
- Plekhf2: Plekhf2<em1(IMPC)Wtsi>/Plekhf2<em1(IMPC)Wtsi>
- Plpp3: Plpp3<tm1b(EUCOMM)Hmgu>/Plpp3<+>
- Ppie: Ppie<em1(IMPC)Tcp>/Ppie<+>
- Ppp1r15a (protein phosphatase 1, regulatory subunit 15A): Ppp1r15a<tm1.1Ajf>/Ppp1r15a<tm1.1Ajf> PMID:16478986; Ppp1r15a<em2(IMPC)H>/Ppp1r15a<em2(IMPC)H>
- Ppp2r2b: Ppp2r2b<tm1a(KOMP)Wtsi>/Ppp2r2b<tm1a(KOMP)Wtsi>
- Prkaa1: Prkaa1<tm1Sbj>/Prkaa1<tm1Sbj> PMID:19050047
- Prkab1: Prkab1<tm1b(KOMP)Wtsi>/Prkab1<tm1b(KOMP)Wtsi>; Prkab1<tm1a(KOMP)Wtsi>/Prkab1<tm1a(KOMP)Wtsi>; Prkab1<em1(IMPC)J>/Prkab1<em1(IMPC)J>
- Prkag1 (protein kinase, AMP-activated, gamma 1 non-catalytic subunit): Prkag1<tm1.2Mfor>/Prkag1<tm1.2Mfor> PMID:20881209
- Prom2: Prom2<tm1Lex>/Prom2<tm1Lex>
- Prpf39: Prpf39<em1(IMPC)Tcp>/Prpf39<+>
- Pxylp1: Pxylp1<tm1a(KOMP)Wtsi>/Pxylp1<tm1a(KOMP)Wtsi>
- Pygm: Pygm<em1(IMPC)J>/Pygm<em1(IMPC)J>
- R3hcc1l: R3hcc1l<tm1b(KOMP)Wtsi>/R3hcc1l<tm1b(KOMP)Wtsi>
- Rab10: Rab10<em1(IMPC)J>/Rab10<+>
- Rab11b: Rab11b<em1(IMPC)J>/Rab11b<em1(IMPC)J>
- Rab3gap1: Rab3gap1<em1(IMPC)J>/Rab3gap1<em1(IMPC)J>
- Rab3il1 (RAB3A interacting protein (rabin3)-like 1): Rab3il1<em1(IMPC)J>/Rab3il1<em1(IMPC)J>
- Rab40c: Rab40c<tm1b(KOMP)Wtsi>/Rab40c<+>
- Rab5a: Rab5a<tm1b(KOMP)Wtsi>/Rab5a<tm1b(KOMP)Wtsi>
- Rac1: Rac1<em1(IMPC)Mbp>/Rac1<+>
- Rai2: Rai2<em1(IMPC)Bay>/Rai2<em1(IMPC)Bay>
- Rasa3: Rasa3<scat>/Rasa3<scat> PMID:22773809
- Rasgrp3: Rasgrp3<em1(IMPC)Wtsi>/Rasgrp3<em1(IMPC)Wtsi>
- Rgsc1088: Rgsc1088/Rgsc1088<+>
- Rgsc1142: Rgsc1142/Rgsc1142<+>
- Rgsc530: Rgsc530/Rgsc530<+>
- Rgsc538: Rgsc538/Rgsc538<+>
- Rgsc546: Rgsc546/Rgsc546<+>
- Rgsc859: Rgsc859/Rgsc859<+>
- Rgsc900: Rgsc900/Rgsc900<+>
- Rgsc919: Rgsc919/Rgsc919<+>
- Rgsc930: Rgsc930/Rgsc930<+>
- Rhag: Rhag<em1(IMPC)Ccpcz>/Rhag<em1(IMPC)Ccpcz>
- Rhbdf1: Rhbdf1/Hba<tm1(RHBDF1/HBA)Ajhs>/Rhbdf1/Hba<tm1(RHBDF1/HBA)Ajhs> PMID:17218265; Rhbdf1/Hba<tm1.1(RHBDF1/HBA)Ajhs>/Rhbdf1/Hba<tm1.1(RHBDF1/HBA)Ajhs> PMID:17218265; Rhbdf1/Hba<tm2Ajhs>/Rhbdf1<+> PMID:17218265; 1 more
- Rlim: Rlim<em1(IMPC)Rbrc>/Y
- Rnaseh2a: Rnaseh2a<em1(IMPC)Tcp>/Rnaseh2a<+>
- Rnf10: Rnf10<tm1b(KOMP)Wtsi>/Rnf10<tm1b(KOMP)Wtsi>; Rnf10<em1(IMPC)J>/Rnf10<em1(IMPC)J>
- Rnf214: Rnf214<em1(IMPC)J>/Rnf214<em1(IMPC)J>
- Rnpep (arginyl aminopeptidase (aminopeptidase B)): Rnpep<em1(IMPC)J>/Rnpep<em1(IMPC)J>
- Rrbp1: Rrbp1<em1(IMPC)J>/Rrbp1<em1(IMPC)J>
- Scfd1 (Sec1 family domain containing 1): Scfd1<em1(IMPC)Tcp>/Scfd1<+>
- Sepsecs: Sepsecs<em1(IMPC)Tcp>/Sepsecs<+>
- Setd6: Setd6<tm1.1(KOMP)Mbp>/Setd6<tm1.1(KOMP)Mbp>
- Sgms1: Sgms1<tm1a(EUCOMM)Wtsi>/Sgms1<tm1a(EUCOMM)Wtsi>
- Slc11a2: Slc11a2<mk>/Slc11a2<mk> PMID:5427253
- Slc20a1: Slc20a1<tm1Lbek>/Slc20a1<tm1Lbek> PMID:20161774
- Slc25a21: Slc25a21<tm1d(KOMP)Wtsi>/Slc25a21<tm1d(KOMP)Wtsi>
- Slc29a3: Slc29a3<em1(IMPC)Wtsi>/Slc29a3<em1(IMPC)Wtsi>
- Slc40a1: Slc40a1<ffe>/Slc40a1<+> PMID:17289807
- Slc7a1: Slc7a1<tm1Rbmn>/Slc7a1<tm1Rbmn> PMID:9106662
- Smarce1: Smarce1<em1(IMPC)J>/Smarce1<+>
- Smc3: Smc3<tm1a(EUCOMM)Wtsi>/Smc3<+>
- Sptb: Sptb<em1(IMPC)J>/Sptb<+>
- Sqstm1: Sqstm1<tm1a(KOMP)Wtsi>/Sqstm1<tm1a(KOMP)Wtsi>
- Stat1: Stat1<tm2b(EUCOMM)Wtsi>/Stat1<tm2b(EUCOMM)Wtsi>
- Steap3 (STEAP family member 3): Steap3<tm1.1Mdf>/Steap3<tm1.1Mdf> PMID:16227996; Steap3<tm1.1Atel>/Steap3<tm1.1Atel> PMID:18617898; Steap3<tm1b(EUCOMM)Hmgu>/Steap3<tm1b(EUCOMM)Hmgu>
- Stk35: Stk35<em1(IMPC)J>/Stk35<em1(IMPC)J>
- Stmn3: Stmn3<em1(IMPC)J>/Stmn3<em1(IMPC)J>
- Stox2: Stox2<tm2b(EUCOMM)Hmgu>/Stox2<+>
- Strn4: Strn4<tm1b(EUCOMM)Hmgu>/Strn4<+>
- Stt3b: Stt3b<em1(IMPC)J>/Stt3b<+>
- Stx2: Stx2<tm1b(EUCOMM)Wtsi>/Stx2<tm1b(EUCOMM)Wtsi>
- Susd1: Susd1<em1(IMPC)H>/Susd1<em1(IMPC)H>
- Tbc1d9b: Tbc1d9b<em1(IMPC)J>/Tbc1d9b<em1(IMPC)J>
- Tcim: Tcim<tm1Icle>/Tcim<tm1Icle> PMID:24937306
- Tenm1: Tenm1<em1(IMPC)Tcp>/Y
- Tent5c: Tent5c<tm1b(KOMP)Wtsi>/Tent5c<+>; Tent5c<em1Hncs>/Tent5c<em1Hncs> PMID:31087039
- Tfrc (transferrin receptor): Tfrc<tm1Nca>/Tfrc<+> PMID:10192390; Tfrc<Mvd001>/Tfrc<+> PMID:21553221; Tfrc<em1(IMPC)H>/Tfrc<+>; 1 more
- Tlk1: Tlk1<tm1b(EUCOMM)Hmgu>/Tlk1<tm1b(EUCOMM)Hmgu>
- Tmem256: Tmem256<tm1.1(KOMP)Vlcg>/Tmem256<tm1.1(KOMP)Vlcg>
- Tmprss6: Tmprss6<tm1Dgen>/Tmprss6<tm1Dgen> PMID:23300183; Tmprss6<hem8>/Tmprss6<hem8> PMID:23300183; Tmprss6<hem8>/Tmprss6<tm1Dgen> PMID:23300183; 1 more
- Tomm22: Tomm22<em1(IMPC)J>/Tomm22<+>
- Tomm40: Tomm40<em1(IMPC)J>/Tomm40<+>
- Tpcn1: Tpcn1<tm1.1(KOMP)Vlcg>/Tpcn1<tm1.1(KOMP)Vlcg>
- Trappc10: Trappc10<tm1b(KOMP)Wtsi>/Trappc10<tm1b(KOMP)Wtsi>
- Trappc9: Trappc9<tm1a(EUCOMM)Wtsi>/Trappc9<tm1a(EUCOMM)Wtsi>
- Tubal3: Tubal3<em1(IMPC)J>/Tubal3<em1(IMPC)J>
- Txndc11: Txndc11<em1(IMPC)J>/Txndc11<em1(IMPC)J>
- Txnl1 (thioredoxin-like 1): Txnl1<em1(IMPC)Tcp>/Txnl1<em1(IMPC)Tcp>
- Ubn2: Ubn2<em1(IMPC)Tcp>/Ubn2<+>
- Ubr7: Ubr7<em1(IMPC)Tcp>/Ubr7<em1(IMPC)Tcp>
- Uckl1: Uckl1<em1(IMPC)J>/Uckl1<em1(IMPC)J>
- Unk: Unk<tm1a(KOMP)Wtsi>/Unk<tm1a(KOMP)Wtsi>
- Usp21: Usp21<tm1a(EUCOMM)Wtsi>/Usp21<tm1a(EUCOMM)Wtsi>
- Usp24: Usp24<tm1a(KOMP)Wtsi>/Usp24<tm1a(KOMP)Wtsi>
- Vsig4: Vsig4<tm1b(EUCOMM)Hmgu>/Y
- Wars1: Wars1<tm1b(EUCOMM)Hmgu>/Wars1<+>
- Wdr38: Wdr38<em1(IMPC)J>/Wdr38<em1(IMPC)J>
- Wdr41: Wdr41<em1(IMPC)J>/Wdr41<em1(IMPC)J>
- Wee1: Wee1<tm1b(EUCOMM)Wtsi>/Wee1<+>
- Zc3h7a: Zc3h7a<em1(IMPC)J>/Zc3h7a<em1(IMPC)J>
- Zcchc2: Zcchc2<em1(IMPC)J>/Zcchc2<em1(IMPC)J>
- Zfp106: Zfp106<tm1a(KOMP)Wtsi>/Zfp106<+>
- Zfp644: Zfp644<em1(IMPC)Ccpcz>/Zfp644<em1(IMPC)Ccpcz>
- Zfp7: Zfp7<em1(IMPC)J>/Zfp7<em1(IMPC)J>
- Zfp729b: Zfp729b<em1(IMPC)J>/Zfp729b<em1(IMPC)J>
- Zfyve26: Zfyve26<em1(IMPC)J>/Zfyve26<em1(IMPC)J>
- Zmynd8: Zmynd8<tm1a(EUCOMM)Wtsi>/Zmynd8<+>
- Zswim1: Zswim1<tm1b(KOMP)Mbp>/Zswim1<tm1b(KOMP)Mbp>

Phenotype: decreased mean corpuscular hemoglobin
less than the average levels of hemoglobin contained in an erythrocyte
Identifier: MP:0005562
Synonyms: decreased MCH; decreased mean corpuscular haemoglobin; low MCH; low mean corpuscular haemoglobin; low mean corpuscular hemoglobin; reduced mean corpuscular haemoglobin
Parent terms: is a abnormal mean corpuscular hemoglobin
